CHOP-ATF3 complex
Homo sapiens, Gene Ontology annotations

A heterodimeric protein complex that is composed of CHOP (C/EBP homology protein, GADD153) and ATF3 (activating transcription factor 3) subunits.

Identifier: GO:1990622
Synonyms: ATF3-CHOP complex; CHOP-ATF3 heterodimer; CHOP-ATF3 heterodimeric complex; GADD153-ATF3 complex
Parent terms: is a transcription regulator complex; is a nuclear protein-containing complex
Aspect: cellular component
Evidence codes: IBA biological aspect of ancestor; IDA direct assay

Genes annotated directly (2):
- ATF3 (activating transcription factor 3): part of, IDA PMID:8622660
- DDIT3 (DNA damage inducible transcript 3): part of, IDA PMID:8622660; IBA
